Gene list: MP_MICROCEPHALY
Species: Mus musculus
Database: MSigDB 2026.2.Mm, Mammalian Phenotype Ontology
Description: an abnormally small head
Exact source: MP:0000433

Members (98):
- Zfp414 (zinc finger protein 414)
- Cep55 (centrosomal protein 55)
- Ryk (receptor-like tyrosine kinase)
- Tcf4 (transcription factor 4)
- Pds5b (PDS5 cohesin associated factor B)
- Sptan1 (spectrin alpha, non-erythrocytic 1)
- Foxn3 (forkhead box N3)
- Slc1a4 (solute carrier family 1 (glutamate/neutral amino acid transporter), member 4)
- Pah (phenylalanine hydroxylase)
- Xpnpep1 (X-prolyl aminopeptidase (aminopeptidase P) 1, soluble)
- Atr (ataxia telangiectasia and Rad3 related)
- Ogt (O-linked N-acetylglucosamine (GlcNAc) transferase (UDP-N-acetylglucosamine:polypeptide-N-acetylglucosaminyl transferase))
- Tgif1 (TGFB-induced factor homeobox 1)
- Frs2 (fibroblast growth factor receptor substrate 2)
- Dyrk1a (dual-specificity tyrosine phosphorylation regulated kinase 1a)
- Eya1 (EYA transcriptional coactivator and phosphatase 1)
- Wdr62 (WD repeat domain 62)
- Nipbl (NIPBL cohesin loading factor)
- Mvp (major vault protein)
- Marcks (myristoylated alanine rich protein kinase C substrate)
- Otx2 (orthodenticle homeobox 2)
- Kif14 (kinesin family member 14)
- Ptprj (protein tyrosine phosphatase receptor type J)
- Col2a1 (collagen, type II, alpha 1)
- Itgav (integrin alpha V)
- Cnnm2 (cyclin M2)
- Zic2 (zinc finger protein of the cerebellum 2)
- Hes1 (hes family bHLH transcription factor 1)
- Acvrl1 (activin A receptor, type II-like 1)
- Otulin (OTU deubiquitinase with linear linkage specificity)
- Cask (calcium/calmodulin dependent serine protein kinase)
- Tmem67 (transmembrane protein 67)
- Rps6ka6 (ribosomal protein S6 kinase A6)
- Arhgef2 (Rho/Rac guanine nucleotide exchange factor 2)
- Elp2 (elongator acetyltransferase complex subunit 2)
- Ranbp1 (RAN binding protein 1)
- Satb2 (special AT-rich sequence binding protein 2)
- Ssbp3 (single-stranded DNA binding protein 3)
- Donson (downstream neighbor of SON)
- Shh (sonic hedgehog signaling molecule)
- Ttc21b (tetratricopeptide repeat domain 21B)
- Zic5 (zinc finger protein of the cerebellum 5)
- Lias (lipoic acid synthetase)
- Svbp (small vasohibin binding protein)
- Pcnt (pericentrin (kendrin))
- Map3k7 (mitogen-activated protein kinase kinase kinase 7)
- Bnc2 (basonuclin zinc finger protein 2)
- Foxh1 (forkhead box H1)
- Mcph1 (microcephaly, primary autosomal recessive 1)
- Map3k3 (mitogen-activated protein kinase kinase kinase 3)
- Ttn (titin)
- Ppil1 (peptidylprolyl isomerase (cyclophilin)-like 1)
- Chrd (chordin)
- Kif20b (kinesin family member 20B)
- Slc25a19 (solute carrier family 25 (mitochondrial thiamine pyrophosphate carrier), member 19)
- Trappc9 (trafficking protein particle complex 9)
- Lmnb1 (lamin B1)
- Dnmt3b (DNA methyltransferase 3B)
- Cdk5rap2 (CDK5 regulatory subunit associated protein 2)
- Apaf1 (apoptotic peptidase activating factor 1)
- Pgap1 (post-GPI attachment to proteins 1)
- Hesx1 (homeobox gene expressed in ES cells)
- Aspm (abnormal spindle microtubule assembly)
- Tubg1 (tubulin, gamma 1)
- Mesp1 (mesoderm posterior 1)
- Pqbp1 (polyglutamine binding protein 1)
- Gli2 (GLI-Kruppel family member GLI2)
- Pnkp (polynucleotide kinase 3'- phosphatase)
- Tubgcp4 (tubulin, gamma complex component 4)
- Ncaph2 (non-SMC condensin II complex, subunit H2)
- Dctn5 (dynactin 5)
- Prrx1 (paired related homeobox 1)
- Tmem161b (transmembrane protein 161B)
- Klf2 (Kruppel-like transcription factor 2 (lung))
- Zfp503 (zinc finger protein 503)
- Chmp1a (charged multivesicular body protein 1A)
- Evc2 (EvC ciliary complex subunit 2)
- Pex2 (peroxisomal biogenesis factor 2)
- Wdr11 (WD repeat domain 11)
- Sfn (stratifin)
- Prickle1 (prickle planar cell polarity protein 1)
- Ctnnb1 (catenin beta 1)
- Bcor (BCL6 interacting corepressor)
- Cep135 (centrosomal protein 135)
- Sufu (SUFU negative regulator of hedgehog signaling)
- Clp1 (CLP1, cleavage and polyadenylation factor I subunit)
- Huwe1 (HECT, UBA and WWE domain containing 1)
- Son (Son DNA binding protein)
- Vcp (valosin containing protein)
- Smad2 (SMAD family member 2)
- Eng (endoglin)
- Smarca4 (SWI/SNF related, matrix associated, actin dependent regulator of chromatin, subfamily a, member 4)
- Med1 (mediator complex subunit 1)
- Brwd3 (bromodomain and WD repeat domain containing 3)
- Tcof1 (treacle ribosome biogenesis factor 1)
- Dkk1 (dickkopf WNT signaling pathway inhibitor 1)
- Mthfd1l (methylenetetrahydrofolate dehydrogenase (NADP+ dependent) 1-like)
- Cep63 (centrosomal protein 63)
